positive regulation of cellular metabolic process (GO:0031325)
Danio rerio, FishEnrichr library GO Biological Process 2018

Set type: genes annotated to a Gene Ontology biological process

Genes (17):
- apoa4b
- pparab (peroxisome proliferator-activated receptor alpha b)
- pick1 (protein interacting with prkca 1)
- romo1 (reactive oxygen species modulator 1)
- lipt2 (lipoyl(octanoyl) transferase 2)
- popdc1 (popeye domain cAMP effector 1)
- si:dkey-7f3
- pparg (peroxisome proliferator-activated receptor gamma)
- apoa4a (apolipoprotein A4 a)
- apoeb (apolipoprotein Eb)
- apoea (apolipoprotein Ea)
- pparda (peroxisome proliferator-activated receptor delta a)
- apoa1b (apolipoprotein A1b)
- zgc:162608 (zgc:162608)
- pparaa (peroxisome proliferator-activated receptor alpha a)
- ppardb (peroxisome proliferator-activated receptor delta b)
- apoa1a (apolipoprotein A1a)
